Organism: Macaca mulatta
Source: Gene Ontology annotations
Aspect: biological process
Evidence codes: IBA biological aspect of ancestor; IEA electronic annotation

Genes annotated directly (2):
- LSR (lipolysis stimulated lipoprotein receptor): involved in, IBA; IEA
- TNFRSF1A (TNF receptor superfamily member 1A): involved in, IEA

Further genes annotated to more specific terms (1):
CLDN3

GO term: establishment of blood-brain barrier
Establishment of the barrier between the blood and the brain. The cells in the brain are packed tightly together preventing the passage of most molecules from the blood into the brain. Only lipid soluble molecules or those that are actively transported can pass through the blood-brain barrier.
Identifier: GO:0060856
Synonyms: establishment of BBB; establishment of blood/brain barrier
Parent terms: is a cell development; part of central nervous system development
Child terms with annotated genes: establishment of endothelial blood-brain barrier (1)
